Organism: Sus scrofa
Source: Gene Ontology annotations
Aspect: cellular component
Evidence codes: IBA biological aspect of ancestor; IEA electronic annotation

Genes annotated directly (3):
- NBN (nibrin): part of, IEA
- RAD50 (RAD50 double strand break repair protein): part of, IEA; IBA
- MRE11: part of, IEA; IBA

GO term: Mre11 complex
Trimeric protein complex that possesses endonuclease activity; involved in meiotic recombination, DNA repair and checkpoint signaling. In Saccharomyces cerevisiae, the complex comprises Mre11p, Rad50p, and Xrs2p; complexes identified in other species generally contain proteins orthologous to the Saccharomyces cerevisiae proteins.
Identifier: GO:0030870
Synonyms: MRN complex; MRX complex; Rad50 complex; RAD50-MRE11-NBN complex; Rad50-Rad32-Nbs1 complex; RMX complex
Parent terms: is a nuclear protein-containing complex
